Gene set: PE(22:5(4Z,7Z,10Z,13Z,16Z)/dm18:0)
Species: Homo sapiens
Database: Harmonizome dataset HMDB Metabolites of Enzymes
Link: http://www.hmdb.ca/metabolites/HMDB09643
Set type: metabolite
Association: protein-metabolite associations by manual literature curation
Measurement: association by literature curation

Genes (42):
- ABHD4 (abhydrolase domain containing 4, N-acyl phospholipase B)
- ATP10A (ATPase phospholipid transporting 10A (putative))
- ATP10B (ATPase phospholipid transporting 10B (putative))
- ATP10D (ATPase phospholipid transporting 10D (putative))
- ATP11A (ATPase phospholipid transporting 11A)
- ATP11B (ATPase phospholipid transporting 11B (putative))
- ATP11C (ATPase phospholipid transporting 11C (ATP11C blood group))
- ATP8A1 (ATPase phospholipid transporting 8A1)
- ATP8A2 (ATPase phospholipid transporting 8A2)
- ATP8B1 (ATPase phospholipid transporting 8B1)
- ATP8B2 (ATPase phospholipid transporting 8B2)
- ATP8B3 (ATPase phospholipid transporting 8B3)
- ATP8B4 (ATPase phospholipid transporting 8B4 (putative))
- ATP9A (ATPase phospholipid transporting 9A)
- CEPT1 (choline/ethanolamine phosphotransferase 1)
- NAPEPLD (N-acyl phosphatidylethanolamine phospholipase D)
- PEBP1 (phosphatidylethanolamine binding protein 1)
- PEBP4 (phosphatidylethanolamine binding protein 4)
- PEMT (phosphatidylethanolamine N-methyltransferase)
- PISD (phosphatidylserine decarboxylase)
- PLA2G10 (phospholipase A2 group X)
- PLA2G12B (phospholipase A2 group XIIB)
- PLA2G1B (phospholipase A2 group IB)
- PLA2G2D (phospholipase A2 group IID)
- PLA2G2E (phospholipase A2 group IIE)
- PLA2G2F (phospholipase A2 group IIF)
- PLA2G3 (phospholipase A2 group III)
- PLA2G4A (phospholipase A2 group IVA)
- PLA2G4B (phospholipase A2 group IVB)
- PLA2G5 (phospholipase A2 group V)
- PLA2G6 (phospholipase A2 group VI)
- PLD1 (phospholipase D1)
- PLD2 (phospholipase D2)
- PLD3 (phospholipase D family member 3)
- PLD4 (phospholipase D family member 4)
- PLSCR1 (phospholipid scramblase 1)
- PLSCR2 (phospholipid scramblase 2)
- PLSCR3 (phospholipid scramblase 3)
- PLSCR4 (phospholipid scramblase 4)
- PLSCR5 (phospholipid scramblase family member 5)
- PLTP (phospholipid transfer protein)
- SELENOI (selenoprotein I)
